Gene set: DPYD-AS1
Species: Homo sapiens
Database: Enrichr library lncHUB lncRNA Co-Expression
Set type: genes whose expression correlates most with the named gene across public RNA-seq samples
Resource: https://amp.pharm.mssm.edu/lnchub/

Genes (100):
TRIM22, SEC24A, STK17B, XRN1, MFSD1, MACF1, MARCHF7, KCNA3, SETX, TLR1, REL, DDX60L, RIC1, TLR6, CYBB, STX11, C1RL, LYN, C4BPA, MAP3K2, TCP11L2, TRPC6, STX17, POLK, RPS6KA3,
TFPI, PCNX1, FYB1, MCTP1, CSGALNACT2, CTSS, FGL2, VPS13C, SIGLEC9, MDFIC, PARP14, ANKRD36C, STRIP2, SLC30A7, MS4A2, WASHC4, FCGR2A, TLR8, SNX30, CASS4, ATM, POU5F2, SP100, GANC, BACH1,
FCHO2, PTAR1, NLRC4, DENND4A, TRIM5, CD302, IL6R, MARCHF1, HIPK3, PUS10, USP15, MBNL1, FBXO38, C11orf65, TET2, CHD9, MNDA, CLEC7A, MYO1B, CCR2, NR3C1, PTPN13, EDEM1, DEPDC7, PTPRC,
MON2, PTPRE, APOL6, SGMS2, CFLAR, TLR2, ROS1, ANKRD44, EVI2B, DPYD, UBLCP1, AKAP13, NCF2, TMED5, MEFV, KIAA0825, EVI5, GPR65, MAPK14, CLEC12A, PIK3CG, GDAP2, CCDC18, SPATA1, MSN
